Set: digestive enzyme secreting cell
Species: Danio rerio
Database: FishEnrichr library Anatomy GeneRIF
Set type: genes linked to the term through PubMed papers that mention both

Genes (10):
bhmt, cdk4, dnmt1, fgfr2, igf1ra, lepa, lepb, lepr, septin7b, shha
